Organism: Homo sapiens
Source: Harmonizome dataset GO Biological Process Annotations 2015
Set type: biological process

Genes (91):
NOTCH1, GLI3, CTNNB1, OTP, KDM1A, EIF2AK2, IRS1, TGFB1, NFIB, NR2E1, FGFR2, STAT1, NF1, FBXW4, SMARCD3, AGO3, IFNG, SOX2, SOX11, PDCD2, PHF14, ARHGAP5, HMGA2, CHRD, CTNNBIP1,
FOXF1, ZEB1, KDF1, IHH, LRP6, EPCAM, SOX17, SHH, KDR, PAX6, FGF9, IRS2, TP63, ACE, MYC, DPPA2, VAX1, PRRX2, SOX9, DMRTA2, TGFBR2, DISC1, LRP5, TBX3, DRD2,
MYCN, NGF, ASPM, SIX1, VEGFA, SMO, SHOX2, CTNNA1, ATXN1L, YAP1, TP53, GAS1, DCT, LRRK2, LTBP3, PTPRC, SETD1A, BDNF, ZNF335, SOX10, FGFR1, TBX1, FZD3, FOXP2, TBX18,
KCTD11, SIX3, DGCR8, SNAI2, PDGFA, WNT5A, SOX18, PRRX1, N4BP2L2, WNT2, VEGFC, NFYA, BMPR1A, HIF1A, BMP4, WNT11

Gene list: regulation of stem cell proliferation
Any process that modulates the frequency, rate or extent of stem cell proliferation. A stem cell is a cell that retains the ability to divide and proliferate throughout life to provide progenitor cells that can differentiate into specialized cells. (Gene Ontology, GO_0072091)
Link: http://amigo.geneontology.org/amigo/term/GO:0072091
